GO term: response to electrical stimulus
Species: Mus musculus
Database: Gene Ontology annotations
Description: Any process that results in a change in state or activity of a cell or an organism (in terms of movement, secretion, enzyme production, gene expression, etc.) as a result of an electrical stimulus.
Identifier: GO:0051602
Parent terms: is a response to abiotic stimulus
Child terms with annotated genes: response to electrical stimulus involved in regulation of muscle adaptation (3); cellular response to electrical stimulus (13)
Aspect: biological process
Evidence codes: IEA electronic annotation; IMP mutant phenotype; ISO sequence orthology

Genes annotated directly (6):
- Atp1a3 (ATPase, Na+/K+ transporting, alpha 3 polypeptide): acts upstream of or within, IMP PMID:25523819; IMP PMID:30071271; IMP PMID:30819023
- Ntrk1 (neurotrophic tyrosine kinase, receptor, type 1): involved in, ISO; IEA
- P2rx7 (purinergic receptor P2X, ligand-gated ion channel, 7): acts upstream of or within, IMP PMID:15640761
- Prickle1 (prickle planar cell polarity protein 1): involved in, IMP PMID:21276947
- Prickle2 (prickle planar cell polarity protein 2): involved in, IMP PMID:21276947
- Rab3a (RAB3A, member RAS oncogene family): acts upstream of or within, IMP PMID:11359932

Genes annotated directly: involved in, IEA (15):
- Brd1 (bromodomain containing 1)
- Btg2 (BTG anti-proliferation factor 2)
- Tacr1 (tachykinin receptor 1)
- Epo (erythropoietin)
- mt-Co1 (cytochrome c oxidase I, mitochondrial)
- Mmp2 (matrix metallopeptidase 2)
- Mstn (myostatin)
- Kcnj3 (potassium inwardly-rectifying channel, subfamily J, member 3)
- Avp (arginine vasopressin)
- Cd14 (CD14 antigen)
- Oxt (oxytocin)
- Tacr2 (tachykinin receptor 2)
- Sod2 (superoxide dismutase 2, mitochondrial)
- Disc1 (disrupted in schizophrenia 1)
- Fzd3 (frizzled class receptor 3)

Genes annotated directly: involved in, ISO (6):
- Cdk2 (cyclin dependent kinase 2)
- Musk (muscle, skeletal, receptor tyrosine kinase)
- Cyfip1 (cytoplasmic FMR1 interacting protein 1)
- Xbp1 (X-box binding protein 1)
- Nrf1 (nuclear respiratory factor 1)
- Crhr1 (corticotropin releasing hormone receptor 1)

Further genes annotated to more specific terms (16):
- Actb (actin, beta)
- Adss2 (adenylosuccinate synthase 2)
- Calr (calreticulin)
- Fbxo32 (F-box protein 32)
- Gnat1 (G protein subunit alpha transducin 1)
- Grm1 (glutamate receptor, metabotropic 1)
- Myo6 (myosin VI)
- Myog (myogenin)
- Neurod2 (neurogenic differentiation 2)
- Nsmf (NMDA receptor synaptonuclear signaling and neuronal migration factor)
- Palm (paralemmin)
- Pten (phosphatase and tensin homolog)
- Rest (RE1-silencing transcription factor)
- Rpe65 (retinal pigment epithelium 65)
- Slc9a1 (solute carrier family 9 (sodium/hydrogen exchanger), member 1)
- Trim63 (tripartite motif-containing 63)
